microRNA set: NONHSAG032318
Species: Homo sapiens
Database: miEAA, NPInter precursor

microRNAs (1):
- hsa-mir-210
